Organism: Candida tropicalis MYA-3404
Source: Gene Ontology annotations
Aspect: molecular function
Evidence codes: IEA electronic annotation

Genes annotated directly: enables, IEA (6):
- CHK1 (Chk1p)
- NIK1 (Nik1p)
- SKN7 (kinase-regulated stress-responsive transcription factor)
- SLN1 (Sln1p)
- SRR1 (Srr1p)
- SSK1 (mitogen-activated protein kinase kinase kinase)

GO term: phosphorelay response regulator activity
Responds to a phosphorelay sensor to initiate a change in cell state or activity. The activity of the response regulator is regulated by transfer of a phosphate from a histidine residue in the sensor, to an aspartate residue in the response regulator. Many but not all response regulators act as transcriptional regulators to elicit a response.
Identifier: GO:0000156
Parent terms: is a molecular transducer activity
